Organism: Caenorhabditis elegans
Source: WormEnrichr library Coexpression Predicted GO Molecular Function 2018
Set type: genes predicted for the term from their co-expression with genes already linked to it

Genes (98):
Y32F6A.5, pas-3, swt-6, rnf-5, algn-9, ctns-1, dhhc-6, nmat-2, sod-4, lipl-5, cyp-34A8, inx-8, daf-31, twk-5, gmps-1, sqv-7, aak-1, rab-39, atx-3, obr-4, cyp-33C7, acl-3, erfa-3, swt-1, pfn-1,
fce-1, imp-3, spp-5, mboa-2, rab-6.1, smf-3, nlp-40, pbs-4, hint-3, F25B4.7, fat-4, xpa-1, vha-7, plp-1, pas-1, gtf-2H3, ugt-41, D2030.2, hpo-19, hut-1, daf-41, inx-9, exos-3, nish-1, asm-2,
psd-1, nmrk-1, nex-3, him-3, zyg-11, pyp-1, bre-3, asp-4, acl-6, Y40H7A.10, zipt-7.1, acl-2, rpt-1, sod-2, pyk-1, ugt-43, tbh-1, C30F12.2, cpr-6, C47B2.2, ceeh-2, app-1, lgmn-1, C50F4.10, F25B5.3,
fat-6, cyp-34A9, fat-2, twk-1, upp-1, best-20, sqv-1, ftn-1, fdps-1, best-15, Y4C6B.2, ZK1290.5, ima-1, abhd-3.1, cat-4, spp-1, nstp-2, fat-5, cri-2, sel-11, hmgr-1, F35C8.5, vpr-1

Gene set: 1-acylglycerol-3-phosphate O-acyltransferase activity (GO:0003841)
